697_HAEMATOPOIETIC_AND_LYMPHOID_TISSUE
Homo sapiens, Harmonizome dataset CCLE Cell Line Proteomics

B-Lymphoblastic Leukemia/Lymphoma cell line (Cancer Cell Line Encyclopedia)

Link: https://depmap.org/portal/cell_line/697_HAEMATOPOIETIC_AND_LYMPHOID_TISSUE
Set type: cell line
Association: gene-cell line associations by differential expression of genes across cell lines
Measurement: protein expression by mass spectrometry

Genes (329):
GNB2, PEX11B, MAP7, ZNF185, SH3PXD2A, SLC25A52, ZDHHC3, CD55, EPHA4, DAPK3, DSG3, GDPD3, NPNT, TTYH3, MVP, ARHGEF10, TICAM2, WFS1, RUNDC1, LSR, TMEM134, INO80, HMGCS2, VAMP5, SRPRB,
SMAD5, RASEF, DNASE2, SS18L2, RAB31, ATP1B1, PLEKHA2, CEP170B, LYRM7, TXN2, PDPK1, GXYLT1, BCKDHB, SPOCK1, PEPD, GPR108, BCL2L13, SEL1L, CDC42BPB, P4HTM, CBS, CHDH, ASCC1, DAB2, NEK9,
FRRS1, RNF20, PPDPF, OSMR, COPS2, RPS26, FLII, MOB2, DPF3, NPTXR, CLCN5, ARHGEF7, KRT19, GOLGA3, FAM8A1, KLF16, RRN3, UTRN, NLRX1, DHX34, TMEM181, BAZ1B, PCBP2, WDR26, POFUT2,
TIMP3, SYP, CRELD1, DGUOK, TGM2, EXPH5, MAVS, ACP5, PPP1R2, ZKSCAN8, DDX1, TNIP2, ZFHX4, LZTS1, KLHL11, MAOA, AKR1C1, FAAP100, PHF14, PSMC1, PMEL, COA4, SDHB, MLXIP, CEP89,
CD276, MRFAP1, GYS1, NHERF1, CNP, USP54, CPM, DPP4, IFI16, HINT2, VAMP4, ATP2C1, MAP4K5, DPH1, ERG28, COQ9, SPTBN4, MRPL44, PLEK, SPRYD4, DNM1L, EPN2, TMEM205, TLE3, ATP6AP1,
UBE2C, PITPNM1, TIMCC, FAM89B, HPS6, PRR14, GNPDA1, HAT1, CAPN2, HKDC1, SUGP2, MAP4K3, OSTM1, FKBP9, TAOK1, TDRKH, PGM3, ATG5, PPP1R7, ZBTB11, CEL, TASOR, TMEM126A, RPS28, DHRS7B,
MAP4, TMEM106B, MMP15, MPHOSPH6, PAK4, FAM177A1, CTIF, NVL, VPS50, ARHGAP42, DUT, MYH2, PSMD6, SEPTIN11, PLCD3, ESRP1, ECPAS, TMX1, HSPA4L, TPRKB, ZCCHC7, INPP5A, SMARCA4, NAALADL2, NUCB2,
ZNF638, FUCA2, PKP4, KLHL13, PCDH7, SP6, VARS1, UBLCP1, DENND3, CNN2, LRP2, C1orf35, RUVBL2, SH2D4A, BLM, PPAN, MMP14, PFKM, RER1, PEX7, DPAGT1, TFDP1, ASRGL1, PSMD4, GNPAT,
SEH1L, PLXND1, DNAJA4, PSMA6, MTG1, SLC38A9, PRADC1, C6orf47, ATP5PB, GNG12, APOD, TAGLN, CDKN2A, SIRT3, NR2F6, ZCCHC24, QSOX1, DPY19L3, HNMT, CNOT6L, RBMS2, DHRS2, SLITRK6, PTPRB, MMAA,
ISG20L2, HTRA1, MGLL, OSBP2, POLD1, GABPB1, TYMP, GNA11, UBL7, ACVR1B, ITPR1, ABLIM1, SNAPC4, NOM1, EEF1G, ZMYND8, NCKAP5L, LAMC2, CCNH, CCDC86, FAM120B, PDHA1, SLC25A16, EEA1, MET,
CHKA, MRPS10, ACSS2, SPINT1, SFXN4, KIAA1671, EDEM2, WDR4, ATPAF2, TOP1, PTBP1, MRPL43, CNOT12, ENPP4, RNF149, CGNL1, PABPC1, SDHAF2, ITM2B, STK17A, STON2, SLC38A2, SPART, PALLD, SIPA1L1,
VPS4B, FZD7, ZNF446, ALDH7A1, FLNC, RNF146, EPHX1, GMPPA, NUFIP2, EPS8L3, RNASET2, EXOC8, LDLR, KCNMA1, THEM6, CLN8, RHOBTB3, F11R, INTS6, CCDC97, TAP2, NSFL1C, NUTF2, RPS6KA2, STT3A,
ITGB5, IMPA1, GFM2, PLD1, PIGT, ERGIC3, PDCD6, POFUT1, PSMB6, LPCAT1, NPC1, S100A4, UBTF, PGAM1, STX3, IFI30, CMTR1, MRPL30, CRCP, DHCR24, ARMC6, ADAMTS1, TMEM87A, COBL, SMIM20,
TMEM43, MRPL41, L1CAM, BRPF1
